Cell Cycle
Rattus norvegicus, Reactome, Enrichment Map gene sets

Identifier: 10183691
Note: members projected from human orthologs

Genes (553):
Fbxw11, Clspn, Ahctf1, Nup107, Ppp2r1b, Anapc16, Stag2, Psmd1, Dctn3l1, Psma4, Pafah1b1, Kntc1, Pom121, Hist1h2bc, Brcc3, Top3a, Phlda1, Pold2, Nup85, Zwint, Mad1l1, Cep250, Blm, Ppme1, Tubgcp4,
Mzt1, Mcm8, Ckap5, Tpr, Smc1a, Dyrk1a, Cdc20, Babam2, Nup153, Nup43, Odf2, Bub1, Cdc23, Lin9, Rab1b, Skp2, Tinf2, Cdk11b, Ajuba, Gins3, Cdc14a, Cdk4, Psmb6l1, Tubb1, Mau2,
Ppp2r5e, Mapk3, Nup210, Hjurp, Pkmyt1, Mapk1, Cep57, Cenpt, Nup88, Nhp2, Ywhaz, Tubb2a, Gmnn, Smc2, Dctn2, Spast, Ube2i, Phf20, Cdkn1c, Cop1, Sgo1, Ppp1r12b, Psma1, Topbp1, Cenpk,
Psmd13, Wapl, Tuba1c, Dynll2, Jak2, Ankrd28, Anapc1, Src, Spc24, Rfc2, Dync1li2, Kat5, Mcm4, Rpa3, Zw10, Nup214, Rps27a, Cetn2, Vrk2, Ccna2, Nop10, Ube2d1, Ncapg2, Hsp90ab1, Ssna1,
Rad51, Ctdnep1, Mre11, Psmb2, Ube2c, Golga2, Anapc2, Ninl, Haus1, H2ac10, Dsn1, Sec13, Espl1, Psma3, H2aj, Tp53, Nek9, Haus5, Atr, Lcmt1, Rad21, Bub1b, Ubbl1, Ccnd3, Lin54,
Ppp2cb, Psmc5, Brip1, Obi1, Mcph1, Cenpn, Cenpe, E2f3, Tuba4a, Cenph, Chtf18, Mis18bp1, Prim1, Orc5, Kpnb1, Nup205, Aurkb, Dync1i1, Rfc5, Wrn, Aaas, Rad1, Ccnb2-ps2, Psmb3, Ccne1,
Tubb3, Cep70, Pttg1, Ankle2, Adrm1, H2ac4, Cpap, Rbx1, Psma5, Lin37, Cdc27, Gar1, H2ab2, Hdac8, Cep63, Sumo1, Ticrr, Rad9b, Firrm, Cdc25c, Cdc25a, H4c1, Btrc, Cenpl, Rbbp7,
Ruvbl1, Ska1, Tuba1b, Ska2l1, Dscc1, Orc2, Mcm7, Lyn, Rsf1, Mad2l1, Ccnh, Prkcb, Optn, Rpa1, Npm1, Nup35, Cdc26, Cdc7, Pold3, Kif2b, Rb1, Ppp2r1a, Cdkn1b, Ercc6l, Cep152,
Prim2, Cep290, Prkaca, Ncaph, Cenpw, Kif2a, Nup160, Kif2c, Cables1, Chmp7, Sdccag8, Pif1, E2f2, Cks1b, Tubb4b, Knl1, Fkbpl, Pmf1, Dmc1, Akt1, Spdl1, Rtel1, Anapc7, Cep135, Cdc25b,
Ppp2r5a, Rad50, Pole, Nup188, Pola2, Acd, Nup93, Psmd2, Hist1h2bq, B9d2, Cep43, Mcm10, Nup37, Fignl1, Ppp1cb, Nup58, Haus8, Numa1, Cdk7, Lmna, Clasp2, Pole3, Nup50, Mdc1, Cenpc,
Dync1i2, Csnk2a1, Ubb, Rps27, Psmd11, Lmnb1, Uimc1, Cep72, Rab8a, Dctn1, Dynll1, Cc2d1b, Pias4, Rad9a, Ncapg, Cdk1, Lpin1, Clip1, ENSRNOG00000062927, Actr1a, Shq1, Tubb4a, Cdca8, Orc4, Ube2v2,
Ptk6, Pot1, Tuba3b, Cdkn2d, Gins1, Gins2, Chmp4c, Smc3, Tubal3, Ywhah, Psmc4, H2bc12, Ccnd1, Dkc1, Nup98, Stag1, Cdk6, H2bc1, Ncapd3, Vrk1, Psmd3, Mnat1, Tpx2, Chmp2b, Csnk2b,
Mcm3, Tubb5, Nudc, Pola1, Ppp2r5d, Wrap53, Anapc5, Gorasp2, Cdca5, Rnf8, H2bc27, Stn1, Nuf2, Rbl1, Psmb7, Akt2, Rfc1, Nup133, Nbn, Akt3, Chmp6, Exo1, Foxm1, Rnf168, Pcna,
Psmd7, Psmd8, Haus4, Chek1, Ywhaq, H2ax, Phf8, Dync1li1, Abraxas1, Ppp2r5c, Rangap1, Pds5a, Cenpu, Psma6, Lbr, Cenpp, Spc25, Fen1, Cul1, Smarca5, H2az2, Nup155, Cep164, Cdk2, Nde1,
Ppp2r5b, Ccna1, Mcm2, Psmd6, Psmb5, Set, Ccnb2, Tubg2, Cep76, Ncaph2, Anapc15, Fbxo5, Psmb1, Ppp2r2a, Ppp6c, Rfc4, Anapc10, Itgb3bp, Plk1, Hdac1, Tubg1, Ubc, Rbbp8, Tubgcp3, Banf1,
Cdkn2b, Nup54, Nup42, Gorasp1, Cep78, Mis18a, Psmc3, Akap9, Terf2, Zwilch, Aurka, E2f5, Tubgcp5, Orc6, H2ac18, Kif23, Tubb2b, Pole4, Rmi2, Rab1a, Psma7, Psmd14, Lin52, Pole2, Ndc80,
Ppp2ca, Ndc1, Csnk1e, Mapre1, Gins4, Chmp3, Prkca, Cdt1, Alms1, Sfn, Xpo1, Rbm39, Esco2, Tert, Herc2, Brca1, Pds5b, Psmc1, Pold4, Ofd1, Ist1, Rmi1, Fbxl7, Ndel1, Mzt2,
Kif18a, Ywhae, Mdm2, Rcc2, Hist1h2bo, Sirt2, Pcnt, Psmc2, Oip5, Rcc1, Cep192, Blzf1, Hsp90aa1, Lpin3, Nsd2, Rbl2, Anapc4, Taok1, Lig1, Arpp19, Psmb4, Cenpm, Mcm5, Chmp4b, Ten1,
Cenpi, Smc4, Skp1, Ska2, Nedd1, Dync1h1, Ube2s, Plk4, Ppp1r12a, Terf1, E2f4, Fbxl18, Csnk2a2, Cenpf, Pcm1, Tubgcp6, Ppp1cc, Rae1, Chek2, Sfi1, Esco1, Ccne2, Birc5, Tuba8, Cdc16,
Atrip, Dbf4, Rhno1, Mdm4, Ccp110, Nup62, Ccnb1, Ppp2r3b, Cenpo, Tp53bp1, Wee1, Hus1, Zfp385a, Tfdp1, Kmt5a, Cnep1r1, Haus7, Ccnd2, Clasp1, Incenp, Ywhab, ENSRNOG00000066901, Prkar2b, Vps4a, Ppp6r3,
Mis12, Tuba1a, Psmd12, Cdc6, Ncapd2, Bard1, Nsl1, Cdkn1a, Lpin2, Tubb6, Ube2e1, Emd, Nek2l1, Pold1, Babam1, Psmb6, Terf2ip, Ywhag, Csnk1d, Rfc3, E2f1, Chmp2a, Psmc6, Eml4, Fzr1,
Ctc1, Bora, Dna2, Orc1, Psma2, Nipbl, Cep131, Rad17, Ranbp2, Nme7, Orc3, Tfdp2, Cep41, Kif20a, Chtf8, Abl1, Ran, Rab2a, Cdk5rap2, Cenpq, Mastl, Tubgcp2, Gtse1, Haus6, Rpa2,
Cenpa, Sgo2, Atm
